Disease: paroxysmal nocturnal hemoglobinuria
Species: Rattus norvegicus
Database: Alliance of Genome Resources disease annotations
Description: An acquired hemolytic anemia that is characterized by abdominal pain, hematuria, esophageal dysmotility and thrombosis, has material basis in defect in the cell membrane glycosyl phosphatidylinositols that protect red blood cells from the innate complement immune system.
Identifier: DOID:0060284
Synonyms: cold paroxysmal hemoglobinuria; Marchiafava Micheli Syndrome; paroxysmal hemoglobinuria
Parent terms: is a myelodysplastic syndrome; is a hemoglobinuria
Evidence codes: IEA electronic annotation

Associated genes (8):
- C3 (complement C3): implicated via orthology, IEA based on C3 (Hsa)
- C5 (complement C5): implicated via orthology, IEA based on C5 (Hsa)
- Cxcr4 (C-X-C motif chemokine receptor 4): marker via orthology, IEA based on CXCR4 (Hsa)
- Piga (phosphatidylinositol glycan anchor biosynthesis, class A): implicated via orthology, IEA based on PIGA (Hsa), SPT14 (Sce)
- Pigt (phosphatidylinositol glycan anchor biosynthesis, class T): implicated via orthology, IEA based on PIGT (Hsa)
- RT1-B (RT1 class II, locus B): implicated via orthology, IEA based on HLA-DQB1 (Hsa)
- RT1-Ba (RT1 class II, locus Ba): implicated via orthology, IEA based on HLA-DQA1 (Hsa)
- RT1-Bb (RT1 class II, locus Bb): implicated via orthology, IEA based on HLA-DQB1 (Hsa)
